# hsa-miR-4426

Organism: Homo sapiens
Source: Harmonizome dataset TargetScan Predicted Nonconserved microRNA Targets
Set type: microRNA
Association: target gene-microRNA associations predicted using nonconserved miRNA seed sequences
Measurement: association by computational motif search

Genes (501):
DYDC2, SH3BGR, MUC15, NOXRED1, PABIR3, WDR83, DEFB132, COL1A2, C9orf72, CETN3, LYSMD2, PIGW, WSCD2, PTPRQ, ZNF582, COPG1, FBXW8, BTBD18, LRFN5, SH3BP2, SPAM1, KIF18A, SNTN, SCAPER, ZC3H4,
ZFP64, EIF4E, PCDHB2, FCAR, DHFR, USP47, CSN1S1, TSPAN32, KLK15, FFAR4, SLC16A1, FNDC7, MINPP1, SELENOV, TMEM65, CDH10, SLC20A1, FAM180A, CA3, BTN3A1, RELL1, GFOD1, MAOA, IL2RA, UTS2,
FBXO27, PPEF1, CDC23, CASR, UBR2, CTSC, RNF170, UNC93A, REV1, MMP8, OSBPL11, RHOBTB1, ISX, GYS2, EFHC2, BBS7, CENPN, SPAG8, ZNF347, RUFY1, ERCC1, ANXA8L1, TCFL5, TFG, LRIG1,
TMEM69, ARHGEF12, ANXA8, HSPA1A, APOO, PCNX4, FLT1, MSRB1, DLD, SLC9B2, TRPC5, PLCL1, TRPA1, ZDHHC15, CNOT1, GLRB, L3MBTL4, RBFA, ANKRD50, NFKBIB, PTPRD, WEE1, RIPOR2, TRIP11, PTPN12,
SLC7A14, ZNF587B, VEZT, GBP3, EMB, UBXN8, CYCS, ST20-MTHFS, ZNF134, CDK2AP1, FN3KRP, HSPA5, CNTF, LPCAT2, GLT6D1, NFIB, VSIG10L, HPS5, OPRM1, CAPN6, ANGEL2, CCNH, ANO6, ACTL6A, TOMM22,
MTHFS, XKR9, PTGIS, ARID3B, ZNF200, TANGO6, RBM3, NR2C1, RTN3, TRUB1, PRPH2, EIF1AX, CENPK, CENPO, GATAD1, TAFA4, XYLB, DNAH5, DCBLD2, MFAP5, MED14, GOLGA6L1, KCNMB2, GAREM1, ZNF705A,
HEPHL1, CISD1, MYC, ATF7, KDM3A, TRAPPC8, HIBADH, SRSF7, SLC24A1, ZNF547, VPS29, GABBR1, TRIM2, CD24, H3-5, LAPTM4A, WDR72, KLHL7, HSD17B11, ATOSB, MTPAP, RIC8A, CZIB, CYFIP2, ATP6V0A2,
DISC1, GOLGA6L6, NAT1, PER2, TOP1, IFT70A, RHOH, MAN2A1, ABCA3, FNBP1L, FBXL13, NMNAT2, PTPRN2, RNF169, NEMP1, PTH2, MLEC, UBE2V2, NEDD9, LZTFL1, RIMOC1, GUCY2C, ZNF24, INIP, RPS23,
MON2, ZNF662, SUGCT, NUF2, SLC22A2, QSER1, TFF2, LAMP5, PELO, TMX4, CD8B, KIR2DL4, FTMT, KRTAP9-3, FARP1, ERC1, THEM4, RNF5, RASAL3, SENP1, FAXDC2, ZNF202, RABL3, ZNF696, RNLS,
TRIM5, FPGT, PLAC8, SCGB1D1, DNAJC5B, TBX18, VPS13A, CD96, KBTBD8, CDH17, CELF1, SUPT5H, CDC50B, MAGEE1, TMEM50B, YPEL5, RAB4A, CCSER2, TMEM80, POU2F1, ATP6V1G1, PRSS23, ABCA5, TRIM32, ALG9,
LIFR, RIOK2, POLI, TPH2, KRTAP17-1, MLLT3, FAM149A, OAS2, ANAPC16, ZBTB1, RALYL, UBE2A, CXCL8, GTF2H3, AZI2, TSPAN14, REV3L, TRPS1, DUSP11, YTHDC2, PKP4, CTXN2, HS3ST3A1, INMT, AMPD2,
KRTAP9-9, TMEM263, DIAPH3, STARD13, USH2A, TLR8, PPM1A, SPDYA, PRNP, SPRYD4, ASTN1, SMU1, EDN3, NAPG, PPM1K, APLNR, TIMM44, IL2RB, AIPL1, GARNL3, VCPIP1, ACTR8, RASA1, EPM2AIP1, NRG1,
CNTNAP3B, CDC50A, RBM47, EHBP1, IKBKG, EPB41L4A, EZR, NT5E, DDX47, GCSAM, PRR20B, PHF3, MUC17, APOBR, LAMP3, GDPD1, B3GNT3, SLC25A32, GPX8, ITGAD, F9, PRR20C, PRR20A, PRR20D, SP110,
PRR20E, PGBD2, RMP64, MAK16, SIK3, HLA-DQA1, DNAJC5G, STAR, ZMYM3, FOXD4, FOXD4L1, DPY19L3, ATP5PB, CYP2C9, APH1B, TIMM21, HRH1, PDS5B, SYT13, SPIN3, HPGD, CYSLTR2, TTPAL, XPC, ZNF480,
KATNAL1, DCAF12L1, MATN1, PCGF5, TXNL4B, ARL4C, MYO1F, ADGRF5, DIO1, TPK1, MAGEA11, TBC1D5, SEL1L, CDY1B, CEPT1, BMERB1, ATP1B4, MOAP1, C1orf174, ZBTB14, MAN1A1, TACR1, RAPH1, RNF38, HERPUD2,
MTMR4, OLR1, VPS33B, FGFR2, PNPLA3, GCFC2, DRD1, LNPEP, MAP3K20, NME9, CDY1, HDX, SLC8A3, THSD7B, BUB3, SFTA3, OR9Q2, ATP6V1B2, ZDHHC17, OSBPL6, NTRK2, CLDND1, ITPKC, NEU1, CLMP,
KIRREL2, CLDN16, C1QTNF7, EDA, PM20D2, BORCS7, ASB4, CYBB, MTFR1L, TMPO, FBLN1, SLC25A21, MKX, MBD1, AFF2, TNIK, ZNF805, CLDN6, FBXO22, TRMT1L, ZFP42, PTHLH, HOMEZ, STS, JPH1,
SOCS5, PPP2R2C, RUFY2, STRN, GPX6, LTV1, SH3GL2, ZNF407, RNF111, PRR27, IBA57, ABCC5, ANXA11, UBE2F, ALKBH1, NFKBIE, PEX5, KRT20, LEPR, SLC6A16, NFE2L3, NRP2, LUC7L3, DUSP19, RNF40,
ING1, ZNF781, CLEC17A, MAPK9, RECQL, TMEM26, DYNC2H1, HOXA2, AKR1C2, MYORG, G3BP2, ETS2, BMP2K, ELP5, XDH, ZNF317, AGBL3, RAPGEF4, CHRNA2, ST6GALNAC3, PRSS45P, PPCS, ZNF333, NPY1R, SLC26A7,
CEP162, KCNC1, GPRASP3, SOS2, OLA1, ZNF562, UBXN1, HSPA4L, SEMA3C, UQCC6, TSLP, PFN2, TRAPPC13, IER3IP1, KPNB1, RBM23, KBTBD2, NKX3-1, ZNF398, KRTAP7-1, PRMT2, FSCB, BRWD1, OGFOD1, MUCL3,
POLD3

Link: http://www.targetscan.org/cgi-bin/targetscan/vert_70/targetscan.cgi?mirg=hsa-miR-4426
